Organism: Homo sapiens
Source: Probes & Drugs

Targets (4):
- GRIA1 (glutamate ionotropic receptor AMPA type subunit 1): biochemical pActivity 7.24
- GRIA2 (glutamate ionotropic receptor AMPA type subunit 2): biochemical pActivity 7.24
- GRIA3 (glutamate ionotropic receptor AMPA type subunit 3): biochemical pActivity 7.24
- GRIA4 (glutamate ionotropic receptor AMPA type subunit 4): biochemical pActivity 7.24

Compound: ICX5608924
